Disease: secondary hyperparathyroidism
Species: Danio rerio
Database: Alliance of Genome Resources disease annotations
Description: Abnormally elevated PARATHYROID HORMONE secretion as a response to HYPOCALCEMIA. It is caused by chronic KIDNEY FAILURE or other abnormalities in the controls of bone and mineral metabolism, leading to various BONE DISEASES, such as RENAL OSTEODYSTROPHY.
Identifier: DOID:12466
Synonyms: secondary hyperparathyroidisms
Parent terms: is a hyperparathyroidism
Child terms with annotated genes: secondary hyperparathyroidism of renal origin (1); renal osteodystrophy (2)
Evidence codes: IEA electronic annotation

Associated genes (13):
- ptgs2a (prostaglandin-endoperoxide synthase 2a): implicated via orthology, IEA based on Ptgs2 (Rno) | marker via orthology, IEA based on PTGS2 (Hsa)
- casr (calcium sensing receptor): marker via orthology, IEA based on CASR (Hsa) | implicated via orthology, IEA based on CASR (Hsa)
- pth1a (parathyroid hormone 1a): implicated via orthology, IEA based on PTH (Hsa), Pth (Rno)
- kl (klotho): marker via orthology, IEA based on Kl (Rno)
- eng (endoglin): marker via orthology, IEA based on ENG (Hsa)
- pth1b (parathyroid hormone 1b): implicated via orthology, IEA based on PTH (Hsa), Pth (Rno)
- tnfrsf11b (tumor necrosis factor receptor superfamily, member 11b): marker via orthology, IEA based on TNFRSF11B (Hsa)
- vdra (vitamin D receptor a): marker via orthology, IEA based on Vdr (Rno)
- abcg2d (ATP binding cassette subfamily G member 2 (JR blood group)): marker via orthology, IEA based on Abcg2 (Rno)
- ptgs2b (prostaglandin-endoperoxide synthase 2b): marker via orthology, IEA based on PTGS2 (Hsa) | implicated via orthology, IEA based on Ptgs2 (Rno)
- pin1 (peptidylprolyl cis/trans isomerase, NIMA-interacting 1): implicated via orthology, IEA based on Pin1 (Rno)
- abcg2a (ATP-binding cassette, sub-family G (WHITE), member 2a): marker via orthology, IEA based on Abcg2 (Rno)
- vdrb (vitamin D receptor b): marker via orthology, IEA based on Vdr (Rno)

Further genes annotated to more specific terms (1):
- ptger2a (prostaglandin E receptor 2a (subtype EP2))
